Organism: Homo sapiens
Source: DisGeNET, all sources
Class: Finding

Score 0.1 to 0.3 (14):
- NR0B1 (nuclear receptor subfamily 0 group B member 1)
- AKR1C4 (aldo-keto reductase family 1 member C4)
- CYP11A1 (cytochrome P450 family 11 subfamily A member 1)
- AKR1C2 (aldo-keto reductase family 1 member C2)
- NR5A1 (nuclear receptor subfamily 5 group A member 1)
- MAP3K1 (mitogen-activated protein kinase kinase kinase 1)
- SOX9 (SRY-box transcription factor 9)
- SRY (sex determining region Y)
- CILK1 (ciliogenesis associated kinase 1)
- ZFPM2 (zinc finger protein, FOG family member 2)
- DHH (desert hedgehog signaling molecule)
- WNT4 (Wnt family member 4)
- CBX2 (chromobox 2)
- RSPO1 (R-spondin 1)

Disease: Sex reversal
UMLS: C4022995
